Organism: Mus musculus
Source: CellMarker 2.0
Tissue: Bone marrow
Condition: normal

Marker genes (1):
- Itgam (integrin alpha M): experiment (PMID 31391335)

Cell type: Bone marrow cell, Bone marrow
Cell Ontology: CL:0002092
Papers: High-dimensional analysis reveals a pathogenic role of inflammatory monocytes in experimental diffuse alveolar hemorrhage. JCI insight 2019 (PMID 31391335)
